# AM404

Organism: Homo sapiens
Source: Harmonizome dataset DGIdb Drug Targets 2026
Set type: drug
Association: protein-drug associations by data aggregation and curation
Measurement: association by data aggregation

Genes (7):
TRPV4, GAA, ALOX15, HPGD, CYP2C9, MAPT, CYP3A4

Link: https://dgidb.org/results?searchType=drug&searchTerms=AM404
